Organism: Homo sapiens
Source: Harmonizome dataset InterPro Predicted Protein Domain Annotations
Set type: protein domain
Association: protein-protein domain associations by sequence similarity to domain signatures
Measurement: association by computational motif search

Genes (7):
ABHD6, ABHD8, EPHX1, EPHX2, EPHX3, EPHX4, MEST

Gene set: Epoxide hydrolase-like
Link: https://www.ebi.ac.uk/interpro/entry/IPR000639
